# NFKBIB (NFKB inhibitor beta)

Organism: Homo sapiens
Source: RegNetwork

Targets (38):
CHUK POLR1D IFNB1 AKT1 CUL1 PDCD2 IKBKB NFKB2 POLR1B NKIRAS1 POLR1E MTIF2 IKBKG NFKB1 TAB2 POLR2L MCC UBE2D2 LRPPRC POLR1G POLR1A RXRA RELA NGFR SKP1
KPNA2 RASAL2 REL POLR2H NFKBIA MAP3K7 AKT2 POLR1C NKIRAS2 BTRC TAB1 AKT3 FBXW11
